Organism: Homo sapiens
Source: Harmonizome dataset GWASdb SNP-Phenotype Associations
Set type: phenotype
Association: gene-phenotype associations by manual GWAS curation
Measurement: genetic association by data aggregation from genome-wide association and other genetic association studies

Genes (44):
HBB OR51F1 OR51B5 ABO ATP2B4 CDH13 POMGNT2 ZNF804A DDC NR1I2 OR51E2 MAST2 DIS3L2 SLC24A3 PLXNA4 MTHFD1L CNNM1 PLEKHA6 PRKN FAM53B CIAPIN1 MAML2 STON2 WWOX MEIS1
MTMR10 HNMT POLR2C TSHZ2 STAC HNRNPUL1 OR13D1 CHST11 GABRG3 LRRTM4 LOC648987 RYR2 ZNF329 HIVEP3 OPCML LOC400927 LINC01587 DCLK1 DEPTOR

Gene set: fever
Elevated body temperature due to failed thermoregulation. (Human Phenotype Ontology, HP_0001945)
Link: http://jjwanglab.org/gwasdb/gwasdb2/gwasdb2/go_trait/HP:0001945
